MIXL1 (Mix paired-like homeobox)
Homo sapiens, ChEA3 tissue library, urinary

Content: genes co-expressed with the factor in samples of this tissue

Co-expressed genes (300):
ZBTB8A, GMEB1, RP11-820K3.3, PRR27, AP1M1, NSRP1, AP006285.1, AP006285.2, DNAJC5B, PMCHL1, PLA2G2C, RP5-859M6.1, STMND1, AC111200.2, TRAPPC2, RP11-229P13.2, CA5A, MORN3, PSPN, PSMD9, P2RX5-TAX1BP3, PRXL2C, DAND5, FAM177A1, TSLIG1,
LRRC36, GFI1B, AMD1P4, KAT7, FCAR, CHST12, RPS6P20, RSPH10B2, AL360294.1, SNRPD1, RP3-499B10.3, IZUMO1, CA6, ZNF766, PDILT, RP11-77H9.1, EIF3EP2, C17orf75, AC105339.1, IZUMO2, RP11-483G21.3, IL40, AC005176.2, ASB18, ZBTB25,
HSCB, DUSP28, RP11-1016B18.1, ORAI2, IDO2, SPATA31C1, ZNF713, HAMP, MTND2P12, RP5-961K14.2, GABPB2, MPIG6B, RP11-1348G14.1, SWSAP1, RP11-286N22.8, METTL2B, ZNF382, RP11-648O15.1, RP1-296G17.3, AC009967.3, NME6, DZANK1, SLC36A3, LY6G5C, ART3,
C12orf43, ADGRD2, SLC5A5, BCAS4, ZDHHC24, AC092933.4, TSLIG3C, MTND4P30, FLJ42102, CTRC, TRAPPC5, RP11-333E13.4, COX6B2, CRX, C1orf167, AC010287.1, DAPK2, MTND1P10, TLCD2, RP11-270M14.1, NUP210L, RP11-34P1.1, TM2D1, SLC19A4P, RP11-266I3.1,
XXBAC-BCX105G6.12, GCNA, MTPAP, ARHGAP42P4, TBXA2R, PRAM1, GNAI3, ZNF620, ZNF70, YWHAQP5, FUT2BP, HMGB1P8, VENTXP4, TRIM73, STKLD1, AC016712.1, BEND2, PTGES3L, RPP14, SLC35E3, TSPAN10, CEP19, CCDC38, CCL16, MTCO3P21,
TNFRSF9, AL354828.1, TRUB2, LETM2, SPRYD4, AKR1D1, CSF2RA, NPAP1P3, GTF2IP11, ZBTB8B, AC110926.4, PLCXD1, SPRED3, YIPF4, LRRD1, NKAP, ZNF90P3, CTD-2521M24.4, FBXO43, PANO1, FTLP10, CFAP97D1, ST3GAL2, GEMIN6, NOTO,
HMGB1P39, TCEANC, ARL5C, OPA3, TMEM68, GPN2, ZNF7, C9orf85, NLRP12, APOC1P1, TERB1, PNLIPP1, NOL9, ZNF445, ZNF829, BRDT, RPL21P135, AC006509.7, SLC13A5, DNAAF6, FBXO48, TYW5, TRPC5, FCRL2, TMEM192,
ANKLE2, TERB2, RP11-347J14.4, DRAXIN, ISLR2, C5AR2, GPR12, RP13-130D24.1, IL12RB1, WDR31, AGO3, GATD1, MPLKIP, CCDC27, SPATA21, RBM22P2, PCBD2, IARS2P1, ARHGAP42P5, CTD-3105H18.14, DNAAF1, RPL30P11, RAD51D, ZNF383, TRIM72,
RP11-597G23.1, CYB561A3, HINFP, TMC1, DMC1, DFFB, ABCB9, AL354828.2, RP11-449H3.1, RP13-198D9.4, ITGA2B, PRR23C, NANOG, FAM227A, USHBP1, ZNF639, RP11-310N16.1, CEACAM8, AACS, RP11-44F14.1, SCNM1, ZNF599, FAM131A, EFCAB11, CIBAR1P2,
DRC8, LAT2, MAP3K19, DNAJC7, RASGRP3, ZNF557, GOSR1, TMEM239, ZNF674, PSMD10P2, ZNF556, RP11-570L14.1, TAF8, UQCRHL, MYL10, IAPP, ATP6V0A2, NCR1, RP11-809N15.3, AL353898.1, ABHD1, CCDC158, DHODH, RP4-701O16.5, RILPL1,
COX18, FANCD2OS, UTP11, NPAP1P2, ZNF136, SPACA7, LY6G5B, GRM6, SLC25A33, MILR1, GRK7, DCAF4L1, NIM1K, FBXL20, KLK10, TBC1D27P, FAAP24, RP11-444E17.6, KLHL33, RPS6KA5, CYP4F30P, HOATZ, NT5DC3, AC068044.1, HEATR9,
ZNF101, KCNK6, RPS11P6, A1BG, OPRD1, AC073551.1, IMMP1L, RP11-606M12.1, FAM221A, EXOSC6, SYT5, SPN, SCAND2P, TRMT10B, WDR73, HEMK1, ESCO1, KLB, TMEM266, AC074019.2, IGHVII-20-3, RP11-791G16.2, RBM23, C2orf80, PNLIPRP1
